# microfilament motor activity

Organism: Candidozyma auris
Source: Gene Ontology annotations
Aspect: molecular function
Evidence codes: IEA electronic annotation

A motor activity that generates movement along a microfilament, driven by ATP hydrolysis.

Genes annotated directly (1):
- B9J08_001463: enables, IEA

Identifier: GO:0000146
Synonyms: actin filament motor activity; actin-activated ATPase activity; actin-dependent ATPase activity; actin-filament motor activity
Parent terms: is a cytoskeletal motor activity; is a polypeptide conformation or assembly isomerase activity; is a ATP-dependent activity
